# NCI-H2882

Organism: Homo sapiens
Source: Enrichr library DepMap CRISPR GeneDependency CellLines 2023
Set type: genes whose CRISPR knockout reduces the fitness of a cancer cell line
Resource: https://depmap.org/

Genes (291):
PCSK5, LAMTOR4, SLFNL1, ODF1, PLAC9, ZFP36L2, CROCC, REX1BD, RHOA, LGALS3BP, QRICH1, LAMTOR1, OR5B3, NFYA, VPS54, AHCYL1, HOXC10, TMEM41B, ZBTB12, MTIF2, RAC3, PAQR6, FOXO3B, CEP68, UFM1,
TSC22D2, VPS52, NDUFB8, INTS10, YPEL1, UMPS, COG2, EPOP, MRPS6, FGFR1OP2, ESYT1, UBIAD1, ERCC6L2, MRPL58, FBXL6, SETD5, LIN7B, MACROH2A2, CENPX, UQCC3, VCL, SUZ12, IPPK, ITGAV, GP1BB,
FARS2, UQCRB, DDA1, PLA2G4D, TMEM242, RPL41, KRTAP10-1, GON4L, KRTAP10-9, SLC4A7, ZNF181, NFKBIE, NAGPA, MOB2, PLEKHM1, THRAP3, CAPNS1, KLF16, AKR1B15, GSTM3, CARS2, PTP4A2, SNAP29, PRPF39, TSLIG3B,
IGFLR1, ZNF428, AP1G2, TAP1, VMO1, TEKT4, KAT7, DROSHA, TEFM, SEPHS2, RALGAPA1, NFRKB, AKIRIN1, AURKAIP1, KRAS, LYRM2, TRMT61B, TMEM167A, SFXN4, NUCKS1, PCNX3, SDHAF1, TRIM17, ZNF687, NME1,
MRPS31, MRPS30, HJV, RGP1, BNIP3, WDR73, MT1G, VOPP1, KCND3, PIK3R2, ABRAXAS1, EEF1D, RRAGA, GPATCH1, TRIM9, KIF14, PDE12, LAGE3, TAS2R46, ATMIN, ZFC3H1, SOWAHC, NME2, RAB18, SLC4A1AP,
ANKRD11, NSRP1, UBE2Q1, TNPO1, CYP27B1, CLCC1, LIX1, PRRC2A, FAM50A, RRAGC, RAD52, MT2A, CD276, GOLGA8N, IFI27L1, MYCBPAP, LRRC37A3, ANP32E, TMOD2, SINHCAF, DCP2, THEM5, FOXO3, OR7E24, NISCH,
RSPH9, SPTSSA, ZNG1A, LST1, CCKBR, TIPARP, ATP23, PTK2, KIF18B, HSD17B12, MICOS10, JMJD6, CDK6, NDE1, DBF4B, UBR5, MEIOC, SVBP, CCDC93, ARID2, WWTR1, RBM10, KCTD10, COMT, XKR8,
NUDT16L1, ZRANB2, MBNL1, ACTR3C, TMEM178A, NAA30, GGN, CARM1, MBD4, CHTF8, SLC25A10, DUXA, NPB, OR10C1, SSBP3, ENTR1, LGALS7B, SLC25A26, HSF1, RHOF, CIZ1, VTI1B, EFCC1, YME1L1, TGM1,
SLC2A1, HK2, P4HTM, ASF1B, VWA5B2, ISYNA1, TBX2, XYLT2, ZFP69, MIA3, LMNA, RBMS2, ITGB5, PDZD4, BMPR1A, CSH2, ASPM, CCDC142, OR7G2, FKBP1A, AARS2, MDM2, GGCX, ZNF217, FERMT2,
GNAQ, LRRC37A2, ATP5MG, CKS2, WDR48, BARD1, APH1A, TEPSIN, GCSH, EFNA3, PSTK, BRD1, EMC4, CIT, STX10, FAF2, IDH3A, RMND5A, HARS2, DSTN, ANXA8L1, COX5B, MPV17L2, PTPRF, GATAD2A,
GOLGA6B, RABL2A, SUCLA2, HNRNPA0, CIMAP3, MRPL50, NDUFAF4, UBE2H, TRPM4, NASP, PAFAH1B3, MLX, SPATS1, TUFM, PIK3CB, H2BC18, RCC1L, GRSF1, PI4KB, NAA35, RPRML, CD151, LACTB, VPS4A, CLDN19,
PPM1H, GPX8, UNC50, TBC1D10B, GOLGA8R, SRCIN1, LLPH, SMARCA4, ABHD11, F11R, KMT2B, SCYL1, ADSS2, CITED4, CCDC137, TMEM240
